Organism: Homo sapiens
Source: Probes & Drugs

Targets (5):
- FUT9 (fucosyltransferase 9): biochemical pActivity 4.06
- GCH1 (GTP cyclohydrolase 1): inhibitor
- KCNJ8 (potassium inwardly rectifying channel subfamily J member 8): agonist, antagonist
- P2RY4 (pyrimidinergic receptor P2Y4): partial agonist; biochemical pActivity 5.2
- RAB7A (RAB7A, member RAS oncogene family): biochemical pActivity 6.63

Compound: guanosine-5'-triphosphate
